Organism: Homo sapiens
Source: Gene Ontology annotations
Aspect: biological process
Evidence codes: IBA biological aspect of ancestor; IDA direct assay; IEA electronic annotation; ISS sequence or structural similarity; TAS traceable author statement

Genes annotated directly (14):
- CAMK2G (calcium/calmodulin dependent protein kinase II gamma): involved in, TAS PMID:20668654; IEA
- CAMK2A (calcium/calmodulin dependent protein kinase II alpha): involved in, TAS PMID:20668654; IEA
- SLC8A3 (solute carrier family 8 member A3): acts upstream of or within, ISS (occurs in hippocampal formation) | involved in, ISS; IEA
- CAMK2D (calcium/calmodulin dependent protein kinase II delta): involved in, TAS PMID:20668654; IEA
- STX4 (syntaxin 4): involved in, IDA PMID:20434989
- ARC (activity regulated cytoskeleton associated protein): involved in, TAS PMID:15537891
- SHANK2 (SH3 and multiple ankyrin repeat domains 2): involved in, ISS PMID:22699620
- RGS14 (regulator of G protein signaling 14): involved in, ISS; IBA; IEA
- CALM1 (calmodulin 1): involved in, TAS PMID:20668654; IEA
- SLC8A2 (solute carrier family 8 member A2): acts upstream of or within, ISS (occurs in hippocampal formation) | involved in, ISS; IEA
- CALM3 (calmodulin 3): involved in, TAS PMID:20668654; IEA
- CAMK2B (calcium/calmodulin dependent protein kinase II beta): involved in, TAS PMID:20668654; IEA
- CALM2 (calmodulin 2): involved in, TAS PMID:20668654; IEA
- NFATC4 (nuclear factor of activated T cells 4): involved in, ISS; IEA

Genes annotated directly: involved in, IBA (7):
- GRIN2B (glutamate ionotropic receptor NMDA type subunit 2B)
- GRIN2D (glutamate ionotropic receptor NMDA type subunit 2D)
- SLC24A1 (solute carrier family 24 member 1)
- GRIN2C (glutamate ionotropic receptor NMDA type subunit 2C)
- SLC24A2 (solute carrier family 24 member 2)
- GRIN2A (glutamate ionotropic receptor NMDA type subunit 2A)
- CRHR2 (corticotropin releasing hormone receptor 2)

Genes annotated directly: involved in, IEA (25):
MIR541, MIR433, MIR95, RELN, NTRK2, MIR320C1, MIR320C2, MIR337, GRIA1, MIR320A, SYT12, NOG, MIR545, PRKCG, MIR320B1, MIR324, Homo sapiens (human) ncRNA, MIR320D2, MIR342, CHRD, MIR421, MIR320B2, S100B, MIR320D1, MIR320E

Genes annotated directly: involved in, ISS (8):
- TSHZ3 (teashirt zinc finger homeobox 3)
- PLK2 (polo like kinase 2)
- NPTN (neuroplastin)
- VAMP2 (vesicle associated membrane protein 2)
- PRKCZ (protein kinase C zeta)
- PTK2B (protein tyrosine kinase 2 beta)
- MPP2 (MAGUK p55 scaffold protein 2)
- GRIA3 (glutamate ionotropic receptor AMPA type subunit 3)

Complexes and other annotated entities (12):
- Hsa-Mir-320-P2b_pre stem-loop: involved in, IEA
- HSALNT0248966: involved in, IEA
- Hsa-Mir-541_pre stem-loop: involved in, IEA
- Hsa-Mir-342_pre stem-loop: involved in, IEA
- Hsa-Mir-320-P1_pre stem-loop: involved in, IEA
- Hsa-Mir-320-P3_pre stem-loop: involved in, IEA
- Hsa-Mir-320-P4_pre stem-loop: involved in, IEA
- HSALNT0177094: involved in, IEA
- Hsa-Mir-433_pre stem-loop: involved in, IEA
- novel transcript: involved in, IEA
- Hsa-Mir-324_pre stem-loop: involved in, IEA
- Hsa-Mir-320-P2a_pre stem-loop: involved in, IEA

GO term: long-term synaptic potentiation
A process that modulates synaptic plasticity such that synapses are changed resulting in the increase in the rate, or frequency of synaptic transmission at the synapse.
Identifier: GO:0060291
Parent terms: is a regulation of synaptic plasticity; is a positive regulation of synaptic transmission
